SRSF4
Homo sapiens, miEAA, miRTarBase mature

microRNAs (17):
hsa-miR-1-3p, hsa-miR-1180-3p, hsa-miR-1913, hsa-miR-302c-5p, hsa-miR-3125, hsa-miR-329-3p, hsa-miR-362-3p, hsa-miR-376a-5p, hsa-miR-3916, hsa-miR-4760-5p, hsa-miR-520g-5p, hsa-miR-6761-5p, hsa-miR-6828-5p, hsa-miR-6859-5p, hsa-miR-769-5p, hsa-miR-8061, hsa-miR-877-3p
